Organism: Homo sapiens
Source: Enrichr library DSigDB
Set type: genes related to a drug: targets, kinase assay hits, perturbation signatures and literature links
Resource: http://tanlab.ucdenver.edu/DSigDB/DSigDBv1.0/

Genes (16):
CFTR, CYP2C9, TDP1, CYP3A4, CYP2C19, CBX1, NFE2L2, THPO, PDE4B, CYP1A2, CYP2D6, EHMT2, CYP1A1, CREBBP, PDE7A, SLC22A3

Set: papaverine CTD 00006469
